Organism: Homo sapiens
Source: Enrichr library ARCHS4 IDG Coexp
Set type: genes whose expression correlates most with the named gene across public RNA-seq samples
Resource: http://amp.pharm.mssm.edu/archs4

Genes (299):
ABCA2, ABR, AC255361.1, ACAP3, ADAM11, ADCY1, ADD1, ADGRB2, ADGRL1, ADORA1, AGAP2, AGAP3, AIFM3, AK5, ANAPC2, ANKRD24, APLP1, ARF3, ARHGEF11, ARHGEF25, ASPNAT, ATN1, ATP13A2, ATP1A1, ATP1A3,
ATP2B2, ATP2B3, ATXN2L, ATXN7L3, B3GAT1, BCL2L2, BRSK1, BSN, BTBD2, CA11, CABP1, CACNA1I, CACNG3, CADM3, CALM3, CALY, CAMK2A, CAMK2B, CAMKK1, CAMKK2, CAMTA2, CASKIN1, CBX7, CDK5R2, CEND1,
CHD5, CHN1, CHRM1, CIC, CIT, CLIP3, CLSTN1, CLSTN3, CNTNAP1, CPLX1, CPLX2, CRTC1, DCTN1, DDN, DENND4B, DGKZ, DIRAS1, DIRAS2, DLG4, DLGAP1, DLGAP3, DNAJB2, DNAJC5, DNAJC6, DOCK3,
EPHB6, FAIM2, FAM131B, FAM163B, FAM168A, FAM168B, FAM219A, FBXO41, GABBR1, GABRA1, GABRD, GAS7, GDI1, GGT7, GIT1, GNAO1, GNB1, GPR162, GRIN1, GRIN2C, GSK3A, HCN2, HECTD4, HNRNPUL2, HPCA,
HPCAL4, HSPA12A, HTT, ICAM5, IDS, IGSF8, INTS1, IQSEC1, IQSEC2, IQSEC3, ITPK1, JPH3, JPH4, KCNA1, KCNA2, KCNAB2, KCNC3, KCNH1, KCNH3, KCNJ4, KCNJ9, KCNQ2, KCNS1, KCNT1, KDM5C,
KIAA0513, KIF1A, KIF3C, KIF5A, KIFC2, KLC2, KMT2D, KNDC1, LENG8, LGI3, LMTK1, LMTK3, LRTM2, LYNX1, MADD, MAN2A2, MAP1A, MAP3K10, MAPK1, MAPK8IP1, MAPK8IP2, MAPK8IP3, MAPRE3, MCF2L, MED15,
MEF2D, MGAT5B, MINK1, MLLT6, MPRIP, MTCL2, MTSS2, MTURN, NACC2, NAPB, NCDN, NCS1, NDRG2, NDRG4, NEURL4, NGEF, NISCH, NPIPA1, NPTX1, NPTXR, NRGN, NRXN2, NXPH3, NYAP1, OLFM1,
OPCML, PACSIN1, PCDHGC5, PDZD4, PHF24, PHYHIP, PIP4K2B, PIP5K1C, PITPNM3, PKD1, PKD1P1, PLEKHB1, PLEKHM2, PNMA3, PNMA8B, POM121, PPFIA3, PPFIA4, PPP1R12C, PPP1R9B, PPP2R2C, PPP3R1, PPP6R1, PRKAR1B, PRKCB,
PRKCE, PRKCZ, PRR12, PRRC2A, PRRC2B, PSD, PSD3, PTGDS, PTK2B, RAB11FIP4, RAB3A, RAB6B, RALGDS, RAP1GAP, RAPGEF4, RAPGEF5, RASGRF1, RBFOX1, REXO1, RIMS3, RIMS4, RP11-958N24.1, RP5-1187M17.10, RPH3A, RUNDC3A,
SBF1, SCAF1, SCAMP5, SCN2B, SEPTIN5, SEPTIN8, SGSM2, SH3GLB2, SIK3, SIN3B, SIRPA, SKI, SLC12A5, SLC17A7, SLC22A17, SLC25A23, SLC6A17, SLC6A7, SLC8A2, SNAP25, SNAP91, SNCB, SNPH, SNRNP70, SPOCK2,
SPRYD3, SPTAN1, SPTBN2, SPTBN4, SRCAP, SREBF2, SRRM2, STMN3, STX1A, STX1B, STXBP1, SULT4A1, SUPT6H, SV2A, SV2B, SYN1, SYN2, SYNGAP1, SYNGR1, SYNJ1, SYP, SYT1, SYT7, TAOK2, TBC1D9B,
TEF, THRA, TLE5, TMEM151B, TMEM59L, TMOD2, TNK2, TNPO2, TOM1L2, TPPP, TRAPPC10, TTBK1, TUBB4A, UNC13A, UNC5A, UPF1, USF2, VAMP2, VSNL1, WBP2, YWHAG, YWHAH, ZC3H7B, ZMIZ2

Gene list: PI4KA IDG kinase ARCHS4 coexpression
